# ABC-type iron-sulfur cluster transporter activity

Organism: Canis lupus familiaris
Source: Gene Ontology annotations
Aspect: molecular function
Evidence codes: IEA electronic annotation

Catalysis of the reaction: ATP + H2O + iron-sulfur cluster(in) = ADP + phosphate + iron-sulfur cluster(out).

Genes annotated directly (1):
- ABCB7 (ATP binding cassette subfamily B member 7): enables, IEA

Identifier: GO:0140481
Synonyms: ATPase-coupled Fe-S cluster transmembrane transporter activity
Parent terms: is a ABC-type transporter activity
